HER4 messenger RNA (ERBB4 mRNA)
Therapeutic Target Database, literature-reported target

Gene: ERBB4
Synonyms: Tyrosine kinase-type cell surface receptor HER4 (mRNA); Receptor tyrosine-protein kinase erbB-4 (mRNA); Proto-oncogene-like protein c-ErbB-4 (mRNA); P180erbB4 (mRNA); HER4 (mRNA)
Class: mRNA target
EC number: EC 2.7.10.1
Function: Required for normal cardiac muscle differentiation during embryonic development, and for postnatal cardiomyocyte proliferation. Required for normal development of the embryonic central nervous system, especially for normal neural crest cell migration and normal axon guidance. Required for mammary gland differentiation, induction of milk proteins and lactation. Acts as cell-surface receptor for the neuregulins NRG1, NRG2, NRG3 and NRG4 and the EGF family members BTC, EREG and HBEGF. Ligand binding triggers receptor dimerization and autophosphorylation at specific tyrosine residues that then serve as binding sites for scaffold proteins and effectors. Ligand specificity and signaling is modulated by alternative splicing, proteolytic processing, and by the formation of heterodimers with other ERBB family members, thereby creating multiple combinations of intracellular phosphotyrosines that trigger ligand- and context-specific cellular responses. Mediates phosphorylation of SHC1 and activation of the MAP kinases MAPK1/ERK2 and MAPK3/ERK1. Isoform JM-A CYT-1 and isoform JM-B CYT-1 phosphorylate PIK3R1, leading to the activation of phosphatidylinositol 3-kinase and AKT1 and protect cells against apoptosis. Isoform JM-A CYT-1 and isoform JM-B CYT-1 mediate reorganization of the actin cytoskeleton and promote cell migration in response to NRG1. Isoform JM-A CYT-2 and isoform JM-B CYT-2 lack the phosphotyrosine that mediates interaction with PIK3R1, and hence do not phosphorylate PIK3R1, do not protect cells against apoptosis, and do not promote reorganization of the actin cytoskeleton and cell migration. Proteolytic processing of isoform JM-A CYT-1 and isoform JM-A CYT-2 gives rise to the corresponding soluble intracellular domains (4ICD) that translocate to the nucleus, promote nuclear import of STAT5A, activation of STAT5A, mammary epithelium differentiation, cell proliferation and activation of gene expression. The ERBB4 soluble intracellular domains (4ICD) colocalize with STAT5A at the CSN2 promoter to regulate transcription of milk proteins during lactation. The ERBB4 soluble intracellular domains can also translocate to mitochondria and promote apoptosis. Tyrosine-protein kinase that plays an essential role as cell surface receptor for neuregulins and EGF family members and regulates development of the heart, the central nervous system and the mammary gland, gene transcription, cell proliferation, differentiation, migration and apoptosis.

Drugs by highest clinical status
Investigative: ISIS 19657; ISIS 19650; ISIS 19647; ISIS 19649; ISIS 19677; ISIS 19658; ISIS 19659; ISIS 19651; ISIS 19676; ISIS 19639; ISIS 19675; ISIS 19634; CL-387785 (inhibitor)
